abolished intra-arm chromosome contact change during mitosis
Schizosaccharomyces pombe, PomBase single-locus phenotype annotations

A cellular process phenotype observed in the vegetative growth phase of the life cycle in which changes in contacts within a chromosome arm that normally take place during mitosis do not occur.

Identifier: FYPO:0006302
Synonyms: abolished changes in intra-arm contacts in mitosis; abolished intra-arm chromosome contact change during mitosis during vegetative growth; intra-arm chromosome contact change abolished during mitosis
Parent terms: is a abnormal mitotic chromosome condensation

Genes whose perturbation gives this phenotype (3):
- cnd3 (condensin complex non-SMC subunit Cnd3): cnd3-AID (fusion_or_chimera, Knockdown, Other) PMID:28825727
- cut14 (condensin complex SMC subunit Smc2): cut14-AID (fusion_or_chimera, Knockdown, Other) PMID:28825727
- ark1 (aurora kinase): ark1-as3 (amino_acid_mutation, Not assayed or wild type, Other) PMID:28825727
